Organism: Homo sapiens
Source: ChEA3 tissue library, fibroblast
Content: genes co-expressed with the factor in samples of this tissue

Co-expressed genes (300):
LST1, KIAA1217, PKNOX2, IRF8, FOSB, CX3CL1, PLXDC1, HMGB1P8, RILPL2, DISP2, MBD5, REPS2, SHISAL2A, EPC1, BMP8B, TSPAN7, AC010886.2, SLC4A5, HLA-V, C1QTNF6, RUNX1, CHD2, ACACB, AKAP13, PNPLA1,
COL6A5, GALR1, PDE4C, MAML2, ZFHX3, USHBP1, KCNE4, RP11-43P8.2, AMD1P4, SOCS3, IL40, CFAP97D1, AP000769.1, WTIP, GOLGA6L22, TERB1, IL2RA, PLEKHA2, GTF2IP11, TCF4, LUC7L, KIF26B, OR2I1, UBD, WIPF1,
ZFP36, XIRP1, GUCY1A1, CATSPERB, NR4A3, TNN, C2, APOL6, TRPS1, CPAMD8, AKNA, TWIST1, SFT2D2, FCER1G, WDR17, MRPS17P1, FTO, DGKH, CXCL13, FMO1, SPACA6, ZBTB8A, AIM2, TINCR, TGFB3,
MAK, GLI3, WHAMM, STUM, FCRL1, C8orf74, EGR3, WHAMMP2, GLIS3, CTB-1048E9.7, SHROOM4, PEAK1, ADAMTS4, CARF, FOSL2, JUN, ANOS2P, FTLP10, CCDC158, LY9, VGLL4, HUNK, RPS3AP40, RPS6KA3, ATXN1,
KLRD1, NFATC2, CCDC122, OLFML2B, DNAAF6, COL6A6, TCAF2, ADGRF1, CA5A, HERC4, DUOX1, CHRNA7, RP11-466P24.5, CNKSR3, KCTD19, DSTYK, SERPING1, LPP, ZFP36L1, RUNX2, IGHVII-20-3, SCML4, RPL7P41, GAS7, TEX13C,
HOXC12, NFAM1, VMAC, RP11-713H12.1, CFLAR, TLCD2, HERC2P9, DIP2A, TSPAN5, MED13L, SCAND2P, AC009961.2, RP11-307A17.2, SELP, IKZF3, PRR13P5, SEPTIN12, PXYLP1, ATXN2, ALPK1, SPATA21, NF1, ELF2, KRT42P, ATP6V1G1P6,
MAP3K12, RP11-7G12.1, ABHD1, KCNB1, SRGAP1, CFAP69, KMT2C, PNRC1, TFAP2A, GSDMA, DNAJC7, CEP250, CA6, BLOC1S6, PTPN14, ADAMTSL3, NIBAN3, ZBED6, LRRC57, ODF2L, ENTPD1, CCL19, MORC4, ARID1B, FLCN,
DOC2B, PDZD2, CEP89, DIO2, ZNF583, NOPCHAP1, BARX2, OTUD7B, RP11-454F8.2, RP11-555K12.1, CCDC57, CTB-134H23.3, TSLIG3C, DUSP1, MED15P9, PLEKHG1, IER5, AGO3, ANKRD36BP2, PAPLN, AFF3, ADAM29, ZNF280D, SULT1C4, CCDC125,
SMG1P7, PRDM5, GGT5, ZEB2, FAM228B, SSPN, TIAM2, GYG2P1, CCKAR, FRK, C2orf92, ATP1A4, ZNF674, TANC2, ADGRG4, TSC22D2, ASB3, IGSF6, FOS, CHST15, NFAT5, CD74, C11orf96, TEX101, DNAJC5G,
ZNF587, DRAXIN, GH1, TBC1D8B, AKAP6, RP5-1198O20.5, TDO2, PARP15, FAM241A, VTI1A, MXRA5, AL354828.1, TLE4, SMAD2, MMP7, RERG, ZNF445, PHLDB2, CHST12, ZNF556, RNF216, UBE2Q2P2, SLAMF8, SPON1, AC233755.1,
FSIP2, RPL23AP21, TMEM212, VPS13B, PCDHA4, FCAR, HOOK3, LILRB1, RREB1, SPN, SBF2, GBP4, CACNA1C, DST, TSHZ2, PROSER3, ZNF716, ADGRE2, REL, NR2F2, INPP5B, PODNL1, BTBD19, SLC26A8, CSRNP1,
ZNF506, SLC51A, DRC7, ARPIN, INTU, RP11-533K9.3, RTBDN, NOS1, QKI, KIAA1328, CYSLTR1, CLK4, PTCHD1, RPS6KA5, TRAJ17, MTCO1P11, UNC13C, LRIG2, EPYC, RUNDC3A, SASH3, PRDM2, VPS13C, PPP1R12A, SPARCL1

Transcription factor: MEIS2 (Meis homeobox 2)
